# TMEM231

Organism: Homo sapiens
Source: Enrichr library BioPlex 2017
Set type: proteins that physically interact with the named protein or belong to its complex
Resource: http://bioplex.hms.harvard.edu/

Genes (24):
- ADIPOR1 (adiponectin receptor 1)
- ASIC4 (acid sensing ion channel subunit family member 4)
- B9D1 (B9 domain containing 1)
- B9D2 (B9 domain containing 2)
- BTNL8 (butyrophilin like 8)
- CHRNA3 (cholinergic receptor nicotinic alpha 3 subunit)
- EPHA3 (EPH receptor A3)
- FGFR3 (fibroblast growth factor receptor 3)
- HTR3C (5-hydroxytryptamine receptor 3C)
- LAPTM4B (lysosomal protein transmembrane 4 beta)
- LRP10 (LDL receptor related protein 10)
- MFAP3 (microfibril associated protein 3)
- NCEH1 (neutral cholesterol ester hydrolase 1)
- NDFIP1 (Nedd4 family interacting protein 1)
- PI4K2A (phosphatidylinositol 4-kinase type 2 alpha)
- PLEKHB2 (pleckstrin homology domain containing B2)
- PTPRS (protein tyrosine phosphatase receptor type S)
- RNF149 (ring finger protein 149)
- SYNE4 (spectrin repeat containing nuclear envelope family member 4)
- TCTN1 (tectonic family member 1)
- TCTN2 (tectonic family member 2)
- TNFRSF10B (TNF receptor superfamily member 10b)
- UGCG (UDP-glucose ceramide glucosyltransferase)
- UPK1A (uroplakin 1A)
